Organism: Xenopus laevis
Source: Gene Ontology annotations
Aspect: molecular function
Evidence codes: ISS sequence or structural similarity

Genes annotated directly (1):
- slc25a42.S (solute carrier family 25 member 42 S homeolog): enables, ISS

GO term: AMP transmembrane transporter activity
Enables the transfer of AMP, adenosine monophosphate, from one side of a membrane to the other.
Identifier: GO:0080122
Synonyms: adenosine monophosphate transmembrane transporter activity
Parent terms: is a adenine nucleotide transmembrane transporter activity; is a purine ribonucleotide transmembrane transporter activity
